GO term: regulation of sorocarp spore cell differentiation
Species: Dictyostelium discoideum
Database: Gene Ontology annotations
Description: Any process that modulates the frequency, rate or extent of sorocarp spore cell differentiation.
Identifier: GO:1901261
Parent terms: is a regulation of sorocarp development; is a regulation of cell differentiation
Regulates: regulates sorocarp spore cell differentiation
Child terms with annotated genes: cheating during chimeric sorocarp development (24); negative regulation of sorocarp spore cell differentiation (2); positive regulation of sorocarp spore cell differentiation (3)
Aspect: biological process
Evidence codes: IMP mutant phenotype

Genes annotated directly (7):
- DDB_G0288495 (hypothetical protein): acts upstream of or within, IMP PMID:21671223
- dio3 (thyroxine 5'-deiodinase): acts upstream of or within, IMP PMID:25446527
- grlE (G-protein-coupled receptor family 3 protein 5): acts upstream of or within, IMP PMID:16672332
- pinA (hypothetical protein): acts upstream of or within, IMP PMID:27836548
- pkaC (PKA family protein kinase): acts upstream of or within, IMP PMID:8275851
- snfA (AMP-activated protein kinase alpha subunit): acts upstream of or within, IMP PMID:28701378
- srfC (hypothetical protein): acts upstream of or within, IMP PMID:23577638

Further genes annotated to more specific terms (29):
- DDB_G0273091 (ZIP family zinc transporter)
- DDB_G0273201 (DNA-binding HORMA domain-containing protein)
- DDB_G0273727 (DNA-binding HORMA domain-containing protein)
- DDB_G0273809 (ZIP family zinc transporter)
- DDB_G0277239 (hypothetical protein)
- DDB_G0278585 (hypothetical protein)
- DDB_G0279405 (CAMKK family protein kinase)
- DDB_G0280089 (hypothetical protein)
- DDB_G0280299 (hypothetical protein)
- DDB_G0283373 (hypothetical protein)
- DDB_G0283595 (patatin family protein)
- DDB_G0287153 (hypothetical protein)
- DDB_G0288547 (hypothetical protein)
- DDB_G0289789 (hypothetical protein)
- DDB_G0290617 (FNIP repeat-containing protein)
- DDB_G0290685
- DDB_G0290959 (hypothetical protein)
- DDB_G0292148 (Arf GTPase activating protein)
- dhkE (HisK family protein kinase)
- docA (DOCK family protein)
- fbxA (F-box-containing protein)
- gxcKK (IQ calmodulin-binding domain-containing protein)
- hbx4 (homeodomain containing protein)
- lkb1 (CAMKL family protein kinase)
- pats1 (ROCO family protein kinase)
- pks2 (beta-ketoacyl synthase family protein)
- pldB (phospholipase D1)
- psiA (PA14 domain-containing protein)
- rasG (Ras GTPase)
